AOPEP (Homo sapiens): relations recorded in curated interaction databases

AOPEP interacts with BMPR1A (IntAct/BioGRID) [PMID 24412244]; BUB1 (IntAct/BioGRID) [PMID 24412244]; C15orf39 (BioGRID) [PMID 33961781]; CDH1 (IntAct/BioGRID) [PMID 24412244]; CDKN2A (IntAct/BioGRID) [PMID 24412244]; DLC1 (IntAct/BioGRID) [PMID 24412244]; EGFR (IntAct/BioGRID) [PMID 24412244]; H1-2 (IntAct/BioGRID) [PMID 30021884]; HNRNPL (BioGRID) [PMID 28611215]; LRRC40 (IntAct/BioGRID) [PMID 28514442, 33961781]; MLH3 (IntAct/BioGRID) [PMID 24412244]; NRAS (IntAct/BioGRID) [PMID 24412244]; SMAD4 (IntAct/BioGRID) [PMID 24412244]; SUN2 (BioGRID) [PMID 22632968]; SUZ12 (IntAct/BioGRID) [PMID 28514442]; TOMM70 (IntAct/BioGRID) [PMID 30021884]; TUBA4A (IntAct/BioGRID) [PMID 28514442]; TUBB3 (IntAct/BioGRID) [PMID 28514442]; ZBTB39 (BioGRID) [PMID 33961781]; ZDHHC17 (IntAct/BioGRID) [PMID 28514442, 33961781].